Organism: Mus musculus
Source: Gene Ontology annotations
Aspect: biological process
Evidence codes: IDA direct assay; IEA electronic annotation; IGI genetic interaction; IMP mutant phenotype; ISO sequence orthology; ISS sequence or structural similarity

Genes annotated directly (9):
- Cactin (cactin, spliceosome C complex subunit): involved in, ISS; IEA; ISO
- Defb21 (defensin beta 21): involved in, ISO
- Ltf (lactotransferrin): involved in, ISS; IEA; ISO
- Nfkbil1 (nuclear factor of kappa light polypeptide gene enhancer in B cells inhibitor like 1): involved in, ISS; IEA; ISO
- Prdm1 (PR domain containing 1, with ZNF domain): acts upstream of or within, IDA PMID:18845144
- Prdx2 (peroxiredoxin 2): acts upstream of or within, IMP PMID:17325201
- Ptpn6 (protein tyrosine phosphatase, non-receptor type 6): involved in, IGI with Sirpa (occurs in macrophage) PMID:17954568
- Sirpa (signal-regulatory protein alpha): involved in, IMP (occurs in macrophage) PMID:17954568
- Trib1 (tribbles pseudokinase 1): involved in, IEA; ISO

Further genes annotated to more specific terms (2):
Acod1, Tnfaip3

GO term: negative regulation of lipopolysaccharide-mediated signaling pathway
Any process that stops, prevents, or reduces the frequency, rate or extent of signaling in response to detection of lipopolysaccharide.
Identifier: GO:0031665
Synonyms: down regulation of lipopolysaccharide-mediated signaling pathway; down-regulation of lipopolysaccharide-mediated signaling pathway; downregulation of lipopolysaccharide-mediated signaling pathway; negative regulation of lipopolysaccharide-mediated signalling pathway; negative regulation of LPS-mediated signaling pathway
Parent terms: is a negative regulation of response to biotic stimulus; is a negative regulation of signal transduction; is a regulation of lipopolysaccharide-mediated signaling pathway; is a negative regulation of response to external stimulus
Regulates: negatively regulates lipopolysaccharide-mediated signaling pathway
Child terms with annotated genes: tolerance induction to lipopolysaccharide (2)
